Organism: Homo sapiens
Source: Enrichr library DisGeNET
Set type: genes associated with a disease
Resource: https://www.disgenet.org

Genes (17):
- DRD4 (dopamine receptor D4)
- SLC6A4 (solute carrier family 6 member 4)
- SLC6A3 (solute carrier family 6 member 3)
- LMO3 (LIM domain only 3)
- COMT (catechol-O-methyltransferase)
- OSR1 (odd-skipped related transcription factor 1)
- DRD5 (dopamine receptor D5)
- INS (insulin)
- SNAP25 (synaptosome associated protein 25)
- NR3C1 (nuclear receptor subfamily 3 group C member 1)
- S100B (S100 calcium binding protein B)
- MAOA (monoamine oxidase A)
- BDNF (brain derived neurotrophic factor)
- TCN1 (transcobalamin 1)
- MAOB (monoamine oxidase B)
- GJA1 (gap junction protein alpha 1)
- LXN (latexin)

Gene set: Oppositional Defiant Disorder
